Organism: Homo sapiens
Source: CellMarker 2.0
Tissue: Spleen
Condition: Colorectal Cancer

Marker genes (3):
- CD19 (CD19 molecule): experiment (PMID 31610266)
- CD38 (CD38 molecule): experiment (PMID 31610266)
- MS4A1 (membrane spanning 4-domains A1): reported as CD20; experiment (PMID 31610266)

Cell type: B cell, Spleen, Colorectal Cancer
Cell Ontology: CL:0000236
Papers: Single-cell transcriptome analysis reveals tumor immune microenvironment heterogenicity and granulocytes enrichment in colorectal cancer liver metastases. Cancer letters 2019 (PMID 31610266)
